Organism: Homo sapiens
Source: miEAA, miRTarBase mature

microRNAs (8):
hsa-miR-939-3p hsa-miR-765 hsa-miR-4492 hsa-miR-637 hsa-miR-6852-5p hsa-miR-5001-5p hsa-miR-762 hsa-miR-4498

microRNA set: KLK4
